Organism: Homo sapiens
Source: Harmonizome dataset GO Biological Process Annotations 2025
Set type: biological process
Association: gene-biological process associations from curated gene annotations
Measurement: association by literature curation

Genes (8):
AXL CLSTN1 KAT7 NFIL3 PBX1 PTPRC RABL3 TOX

Set: natural killer cell differentiation
The process in which a relatively unspecialized cell acquires the specialized features of a natural killer cell. (Gene Ontology, GO_0001779)
Link: http://amigo.geneontology.org/amigo/term/GO:0001779
